Idiopathic generalized epilepsy
Homo sapiens, DisGeNET, curated associations

UMLS: C0270850
Class: Disease or Syndrome

Associated genes (6):
- CLCN2 (chloride voltage-gated channel 2): score 0.35; CTD; 0 papers
- CACNB4 (calcium voltage-gated channel auxiliary subunit beta 4): score 0.31; CTD; 0 papers
- CASR (calcium sensing receptor): score 0.31; CTD; 0 papers
- SLC2A1 (solute carrier family 2 member 1): score 0.31; GENOMICS_ENGLAND; 2 papers
- SLC12A5 (solute carrier family 12 member 5): score 0.31; CTD; 0 papers
- GABRD (gamma-aminobutyric acid type A receptor subunit delta): score 0.30; CTD; 0 papers
